Kidney cancer
Homo sapiens, Enrichr library Rare Diseases GeneRIF Gene Lists

Set type: genes associated with a disease
Resource: https://www.ncbi.nlm.nih.gov/gene/about-generif

Genes (141):
- ABCC2 (ATP binding cassette subfamily C member 2)
- ABCG2 (ATP binding cassette subfamily G member 2 (JR blood group))
- AKT1 (AKT serine/threonine kinase 1)
- APOL1 (apolipoprotein L1)
- AR (androgen receptor)
- BAP1 (BRCA1 associated deubiquitinase 1)
- BCOR (BCL6 corepressor)
- BIRC5 (baculoviral IAP repeat containing 5)
- BIRC7 (baculoviral IAP repeat containing 7)
- BRD4 (bromodomain containing 4)
- BSG (basigin (Ok blood group))
- C1QBP (complement C1q binding protein)
- CA9 (carbonic anhydrase 9)
- CD274 (CD274 molecule)
- CD2AP (CD2 associated protein)
- CD44 (CD44 molecule (IN blood group))
- CDH1 (cadherin 1)
- CDKN1A (cyclin dependent kinase inhibitor 1A)
- CRP (C-reactive protein)
- CST3 (cystatin C)
- CTNNB1 (catenin beta 1)
- CUBN (cubilin)
- CXCR4 (C-X-C motif chemokine receptor 4)
- CXCR6 (C-X-C motif chemokine receptor 6)
- DICER1 (dicer 1, ribonuclease III)
- DNMT1 (DNA methyltransferase 1)
- DNMT3B (DNA methyltransferase 3 beta)
- E2F1 (E2F transcription factor 1)
- EDN1 (endothelin 1)
- EGFR (epidermal growth factor receptor)
- ENG (endoglin)
- EP300 (EP300 lysine acetyltransferase)
- EPAS1 (endothelial PAS domain protein 1)
- ERBB2 (erb-b2 receptor tyrosine kinase 2)
- ERG (ETS transcription factor ERG)
- EZH2 (enhancer of zeste 2 polycomb repressive complex 2 subunit)
- FCGR2A (Fc gamma receptor IIa)
- FGF23 (fibroblast growth factor 23)
- FH (fumarate hydratase)
- FILNC1 (FOXO induced long non-coding RNA 1)
- FLCN (folliculin)
- GGT1 (gamma-glutamyltransferase 1)
- GLS (glutaminase)
- GNAS (GNAS complex locus)
- GSTA1 (glutathione S-transferase alpha 1)
- GSTM1 (glutathione S-transferase mu 1)
- HAVCR2 (hepatitis A virus cellular receptor 2)
- HDAC6 (histone deacetylase 6)
- HIF1A (hypoxia inducible factor 1 subunit alpha)
- HMGA2 (high mobility group AT-hook 2)
- HOTAIR (HOX transcript antisense RNA)
- HSPA5 (heat shock protein family A (Hsp70) member 5)
- IL33 (interleukin 33)
- INPP5E (inositol polyphosphate-5-phosphatase E)
- JAG1 (jagged canonical Notch ligand 1)
- KDM6B (lysine demethylase 6B)
- KDR (kinase insert domain receptor)
- KLF6 (KLF transcription factor 6)
- KRT19 (keratin 19)
- LATS1 (large tumor suppressor kinase 1)
- LCN2 (lipocalin 2)
- LGALS3 (galectin 3)
- LOXL2 (lysyl oxidase like 2)
- MALAT1 (metastasis associated lung adenocarcinoma transcript 1)
- MAPK14 (mitogen-activated protein kinase 14)
- MCL1 (MCL1 apoptosis regulator, BCL2 family member)
- MET (MET proto-oncogene, receptor tyrosine kinase)
- MIR106A (microRNA 106a)
- MIR106B (microRNA 106b)
- MIR122 (microRNA 122)
- MIR144 (microRNA 144)
- MIR148A (microRNA 148a)
- MIR195 (microRNA 195)
- MIR19A (microRNA 19a)
- MIR200A (microRNA 200a)
- MIR21 (microRNA 21)
- MIR30A (microRNA 30a)
- MIR30B (microRNA 30b)
- MIR34A (microRNA 34a)
- MIR590 (microRNA 590)
- MMP2 (matrix metallopeptidase 2)
- MMP9 (matrix metallopeptidase 9)
- MUC1 (mucin 1, cell surface associated)
- MUC13 (mucin 13, cell surface associated)
- NCAM1 (neural cell adhesion molecule 1)
- NEAT1 (nuclear paraspeckle assembly transcript 1)
- NFKB1 (nuclear factor kappa B subunit 1)
- NOTCH1 (notch receptor 1)
- NT5E (5'-nucleotidase ecto)
- OCLN (occludin)
- PBRM1 (polybromo 1)
- PDCD1 (programmed cell death 1)
- PDGFB (platelet derived growth factor subunit B)
- PDGFRB (platelet derived growth factor receptor beta)
- PDZK1 (PDZ domain containing 1)
- PHGDH (phosphoglycerate dehydrogenase)
- PKD1 (polycystin 1, transient receptor potential channel interacting)
- PKD2 (polycystin 2, transient receptor potential cation channel)
- PKM (pyruvate kinase M1/2)
- PLIN2 (perilipin 2)
- PROM1 (prominin 1)
- PTEN (phosphatase and tensin homolog)
- PTK2 (protein tyrosine kinase 2)
- RB1 (RB transcriptional corepressor 1)
- RBM10 (RNA binding motif protein 10)
- RHEB (Ras homolog, mTORC1 binding)
- SCARB1 (scavenger receptor class B member 1)
- SENP1 (SUMO specific peptidase 1)
- SETD2 (SET domain containing 2, histone lysine methyltransferase)
- SIRT1 (sirtuin 1)
- SLC22A2 (solute carrier family 22 member 2)
- SLC2A1 (solute carrier family 2 member 1)
- SLCO1B1 (solute carrier organic anion transporter family member 1B1)
- SMARCB1 (SWI/SNF related BAF chromatin remodeling complex subunit B1)
- SNAI1 (snail family transcriptional repressor 1)
- SREBF1 (sterol regulatory element binding transcription factor 1)
- STAT3 (signal transducer and activator of transcription 3)
- TCF7L2 (transcription factor 7 like 2)
- TFE3 (transcription factor binding to IGHM enhancer 3)
- TFEB (transcription factor EB)
- TGFB1 (transforming growth factor beta 1)
- THSD7A (thrombospondin type 1 domain containing 7A)
- TNFRSF10B (TNF receptor superfamily member 10b)
- TNFSF10 (TNF superfamily member 10)
- TNFSF15 (TNF superfamily member 15)
- TP53 (tumor protein p53)
- TRPC3 (transient receptor potential cation channel subfamily C member 3)
- TSC1 (TSC complex subunit 1)
- TSC2 (TSC complex subunit 2)
- TWIST1 (twist family bHLH transcription factor 1)
- UCA1 (urothelial cancer associated 1)
- VASH1 (vasohibin 1)
- VDR (vitamin D receptor)
- VEGFA (vascular endothelial growth factor A)
- VHL (von Hippel-Lindau tumor suppressor)
- WFDC2 (WAP four-disulfide core domain 2)
- WT1 (WT1 transcription factor)
- WWC1 (WW and C2 domain containing 1)
- YAP1 (Yes1 associated transcriptional regulator)
- ZC3H12A (zinc finger CCCH-type containing 12A)
- ZHX2 (zinc fingers and homeoboxes 2)
